Disease: cranioectodermal dysplasia 2
Species: Xenopus tropicalis
Database: Alliance of Genome Resources disease annotations
Description: A cranioectodermal dysplasia that has material basis in compound heterozygous mutation in the WDR35 gene on chromosome 2p24.
Identifier: DOID:0080804
Synonyms: CED2
Parent terms: is a cranioectodermal dysplasia
Evidence codes: IEA electronic annotation

Associated genes (1):
- wdr35 (WD repeat domain 35): implicated via orthology, IEA based on WDR35 (Hsa)
